# myotonic dystrophy type 1

Organism: Xenopus laevis
Source: Alliance of Genome Resources disease annotations
Evidence codes: IEA electronic annotation

A myotonic disease that is characterized by progressive muscle wasting and weakness affecting the distal skeletal and smooth muscles of lower legs, hands, neck, and face along with myotonia and cataracts and has material basis in the autosomal dominant inheritance of the DMPK gene containing an expansion of a CTG trinucleotide repeat in the non-coding region.

Associated genes (10):
- acta1.L (actin, alpha 1, skeletal muscle L homeolog): implicated via orthology, IEA based on ACTA1 (Hsa)
- celf1.L (CUGBP Elav-like family member 1 L homeolog): implicated via orthology, IEA based on CELF1 (Hsa)
- rbfox2.L (RNA binding fox-1 homolog 2 L homeolog): marker via orthology, IEA based on RBFOX2 (Hsa)
- acta1.S (actin, alpha 1, skeletal muscle S homeolog): implicated via orthology, IEA based on ACTA1 (Hsa)
- celf1.S (CUGBP Elav-like family member 1 S homeolog): implicated via orthology, IEA based on CELF1 (Hsa)
- ldb3.L (LIM domain binding 3 L homeolog): marker via orthology, IEA based on LDB3 (Hsa)
- dmpk.S (DM1 protein kinase S homeolog): implicated via orthology, IEA based on DMPK (Hsa)
- dmpk.L (DM1 protein kinase L homeolog): implicated via orthology, IEA based on DMPK (Hsa)
- ldb3.S (LIM domain binding 3 S homeolog): marker via orthology, IEA based on LDB3 (Hsa)
- rbfox2.S (RNA binding fox-1 homolog 2 S homeolog): marker via orthology, IEA based on RBFOX2 (Hsa)

Further genes annotated to more specific terms (2):
pitx2.L pitx2.S

Identifier: DOID:11722
Synonyms: congenital myotonic dystrophies; congenital myotonic dystrophy; DM; DM1; dystrophia myotonica; dystrophia myotonica 1
Parent terms: is a myotonic disease; is a Nervous System Heredodegenerative Disorders
Child terms with annotated genes: Axenfeld-Rieger syndrome type 1 (2)
